microRNA set: developmental process (GO:0032502)
Species: Rattus norvegicus
Database: miEAA, GO Annotations indirect mature

microRNAs (1):
- rno-miR-203a-3p
